stem cell differentiation
Homo sapiens, Harmonizome dataset GO Biological Process Annotations 2025

The process in which a relatively unspecialized cell acquires specialized features of a stem cell. A stem cell is a cell that retains the ability to divide and proliferate throughout life to provide progenitor cells that can differentiate into specialized cells. (Gene Ontology, GO_0048863)

Link: http://amigo.geneontology.org/amigo/term/GO:0048863
Set type: biological process
Association: gene-biological process associations from curated gene annotations
Measurement: association by literature curation

Genes (48):
BMP4, FBXL17, LRP6, PAX2, JARID2, EEF1AKMT4-ECE2, FOXO4, GPM6A, HTR2B, LMBR1L, TGFB2, OSR1, HMGA2, BMPR1A, WNT7A, UFL1, ACE, SOX21, PTPRC, OTUD5, MLLT3, SP7, PUM1, PSMD11, CTNNB1,
BMPR2, SETD2, ZNF281, MTF2, HOXB4, SHH, MEF2C, ELL3, EPOP, SMAD5, TP53, BATF, SMAD1, NELFB, METTL5, KIT, DNMT3L, FGFR2, SFRP1, EPCAM, SETD6, SMAD9, MEOX1
